# positive regulation of T cell migration

Organism: Homo sapiens
Source: Harmonizome dataset GO Biological Process Annotations 2025
Set type: biological process
Association: gene-biological process associations from curated gene annotations
Measurement: association by literature curation

Any process that activates or increases the frequency, rate or extent of T cell migration. (Gene Ontology, GO_2000406)

Genes (27):
- ABL1 (ABL proto-oncogene 1, non-receptor tyrosine kinase)
- ABL2 (ABL proto-oncogene 2, non-receptor tyrosine kinase)
- ADAM10 (ADAM metallopeptidase domain 10)
- ADAM17 (ADAM metallopeptidase domain 17)
- AIF1 (allograft inflammatory factor 1)
- APP (amyloid beta precursor protein)
- CCL20 (C-C motif chemokine ligand 20)
- CCL21 (C-C motif chemokine ligand 21)
- CCL5 (C-C motif chemokine ligand 5)
- CCR2 (C-C motif chemokine receptor 2)
- CXCL10 (C-X-C motif chemokine ligand 10)
- CXCL12 (C-X-C motif chemokine ligand 12)
- CXCL13 (C-X-C motif chemokine ligand 13)
- DOCK8 (dedicator of cytokinesis 8)
- LGALS9 (galectin 9)
- OXSR1 (oxidative stress responsive kinase 1)
- P4HB (prolyl 4-hydroxylase subunit beta)
- PPP1R9B (protein phosphatase 1 regulatory subunit 9B)
- PYCARD (PYD and CARD domain containing)
- RHOA (ras homolog family member A)
- S100A7 (S100 calcium binding protein A7)
- STK39 (serine/threonine kinase 39)
- TMEM102 (transmembrane protein 102)
- TNFRSF14 (TNF receptor superfamily member 14)
- WNK1 (WNK lysine deficient protein kinase 1)
- WNT5A (Wnt family member 5A)
- XCL1 (X-C motif chemokine ligand 1)

Link: http://amigo.geneontology.org/amigo/term/GO:2000406
